Factor: twi (twist)
Species: Drosophila melanogaster
Database: ChIP-Atlas target genes
Method: ChIP-seq peaks within 1 kb of the transcription start site, averaged over public experiments; at most 1,000 genes are listed

Genes ranked by mean peak score (1000):
vig, Awh, CG9254, Eip75B, CG33725, CG10663, InR, Dfd, CG12177, Ptp99A, grn, simj, CG8306, pasi1, CG43102, Ubc87F, dve, Doc3, zfh1, Cerk, Pc, Abd-B, srl, Cyp310a1, Gbeta76C,
CG8765, CG12986, Gyc76C, CG42637, CG8097, CG5916, Mic26-27, Optix, rdx, CG33136, CG4610, CG10147, CG9215, CG2017, Vsx2, pb, CG11247, Dis3, Rrp5, Usp7, dikar, CG9630, CG6424, CG46315, Adss,
alc, CG8788, CG44286, l(2)34Fd, Rab14, CG30015, Act87E, Mhcl, kra, SecS, Gsc, SNF4Agamma, Mnr, oc, COX7AL2, Rtnl1, 18w, CG31223, CG9593, SoxN, Ac78C, CG44153, htl, halo, CG18132,
temp, CG3071, kst, AGO2, CycB3, mbc, Nup98-96, Ptx1, CG32037, VepD, Trp1, RhoGEF3, Akt, CG18766, blot, Pdrg1, Pal1, l(2)k10201, Non1, ltl, vvl, mRpS14, Naa15-16, CG32533, TTLL4A,
nuf, CG4554, cnn, Golgin97, inv, CG3061, CG5004, Nup44A, ACC, Nopp140, CG7148, ktub, Nadk1a, Hs6st, Pino, akirin, mRpL53, CG33155, AGO1, CG1907, Fer2LCH, Fer1HCH, Vm26Aa, CG6574, nero,
CG1910, yps, sick, ORY, CG6966, Ppn, Tim10, Ppcdc, CG42497, CG42496, siz, toy, CG12730, dbr, CdGAPr, CG10466, CG11537, trio, mael, CG32982, sesB, Git, Elp2, mRpS17, Nop60B,
CG4866, APC10, Fs(2)Ket, Smurf, CG30105, SCAP, Ant2, cuff, CG13185, Meltrin, Hsc70-4, PolrMT, CG14339, CG9205, RasGAP1, mtd, CG3788, Csp, CG11523, boca, Vps13, Rpe, Rilpl, Rbfox1, Alg2,
apt, Abcd3, RhoGAP18B, Ctr9, Nt5a, Nhe2, C15, Svil, tok, pdm2, RtGEF, La, smash, CG42663, bin3, CG32425, Rab26, TfIIFalpha, CG1024, ph-d, LTV1, trx, CG9799, CG42662, Vha55,
Snx3, roh, eIF2Bdelta, CG30414, FAM21, CG11180, MED25, Hph, hh, Fib, CG3085, Rab23, CG10365, cad, ps, CG31522, lolal, cnc, ash2, Ttc7, egr, CG10383, CG10338, Gnpnat, Nf1,
Nep1, Mipp2, bab2, rept, mRpL21, puf, D19B, CG43293, ph-p, grh, CG13384, Rm62, eIF2gamma, Su(var)3-9, Set, H2.0, CG13996, H15, Hand, prim, cato, Klf15, atl, Wsck, mora,
Rho1, CG8414, Drat, Sema2a, ctrip, E2f1, Sema1b, frc, Coq4, CG32176, GluRIIC, Usp10, ckn, bel, CG32280, Asciz, e(r), CG12679, mld, jar, org-1, CG9171, ss, Fer3, Ptpmeg2,
CG10375, CG10214, mRpL11, HtrA2, trh, Desat1, Dr, Klp31E, AdipoR, vri, Stat92E, aos, ey, CG9541, Pvf3, CG46433, CG5355, Hsp60A, dimm, Rab10, CG17068, retn, hiw, ND-B18, Atxn7,
sli, CREG, Efa6, NaCP60E, SKIP, Mccc1, CG14478, Acf, RpS28a, Mgat2, Axn, Mapmodulin, Eaf, Cyp1, Indy, CG8149, lbe, RhoL, RAF2, Agpat3, unc-4, unc, CG15445, CG10600, NHP2,
Mtap, CG6550, ocm, CG7011, vex, slim, Ttd14, Phm, phtm, Syx13, RpL24-like, CG5276, btn, nmo, mio, daed, CG42371, CG15386, Pop4, milt, brk, CG11050, Top1, TP53INP, TfAP-2, CG31516,
Vha16-1, Ric, Asph, Sirup, CG7227, Flad1, homer, Liprin-alpha, spir, CG6766, disco, CG15625, PAN2, AIMP1, Sam-S, hdm, Ykt6, firl, Xrp1, PolA2, CG31064, Der-1, Vps24, Suv3, Eip63E,
rib, CHES-1-like, ap, tin, mmy, CG31710, Rs1, mura, CG8929, nej, ebd1, nsl1, lmd, CG42232, l(2)k09022, CG14411, CG14408, Sox21b, CG7120, Ubx, Scamp, Ahcy, Phyhd1, Vsx1, Pask,
Dscam1, RpS21, CG3104, CG14561, CG3358, Rcd5, CG11593, Polr1D, Hsp67Ba, RpL36A, Megf8, shn, MEP-1, ems, prage, Oatp30B, park, Targ3, CG17568, Ns4, Amacr, Tm1, IP3K1, RnpS1, Pex19,
Socs36E, SP1173, Dab, Taldo, RpL41, CG3735, pbl, CG1598, Dp, Dhc64C, Orct2, Osbp, CG7420, Tsp86D, SelR, Adgf-A2, CG32182, CG43394, CG42763, CG3651, sax, Nop17l, wb, VhaM9.7-b, COX8,
l(3)05822, clu, CG8441, phyl, Nelf-A, CG3337, Gp150, tou, CG33217, prel, CG13955, Srp54k, Gen, pigs, yem, Ctl2, CG14210, mip40, hang, Tab2, Doc2, AnxB11, loaf, rnh1, drosha,
LysRS, Hecw, tal-AA, tal-3A, tal-2A, tal-1A, Spt5, Fak, Uba1, CG9801, Nasp, eRF3, mnb, Ldh, 14-3-3zeta, RNaseZ, CG12909, CG6511, CG32022, fz4, CG10565, l(2)gd1, Reps, CG13096, ReepA,
Chsy, SerT, PIG-Z, CG45069, Nup214, bbx, dod, KP78b, KP78a, dock, CG3862, Ypel, Gnpat, CG5112, Karybeta3, cv, Nnp-1, Grx3, CG43867, Sin3A, CG4004, SC35, meso18E, PGAP1, zpg,
nerfin-1, Rexo5, Sh3beta, IleRS, Hem, mirr, E(bx), su(sable), Fa2h, Oda, CG15877, eEF1alpha1, Cth, CG31523, Toll-7, Edem2, CG16974, RpL7, Ripalpha, bun, His3.3B, alph, CG15019, mEFTs, Dhc36C,
Naa30A, CG11409, PAPLA1, Vha44, Hmgs, salm, erm, Nph, Nlp, CG42238, mthl14, SPoCk, Grip75, Su(z)2, Hydr2, Noc3, CG10053, CG14322, sll, CycT, miple2, Fbxl7, scat, FucTB, phtf,
Bulli, CG5292, app, CG1416, B4, CycA, pAbp, wake, Df31, MFS14, CG31038, CG31041, CG18063, step, so, HmgZ, for, trbd, dmt, toc, Sec23, MTA1-like, fand, CG6191, CG45088,
stumps, ham, Nazo, l(3)76BDm, asf1, pyd, Ubc10, CG5033, numb, Drak, arm, MFS16, fax, sca, ttk, pzg, Snx16, CG4984, CG4975, CG8834, CG8520, Rcd-1r, NUCB1, bnl, RalGPS,
coro, fs(1)h, svr, Ran, eIF2Bgamma, NFAT, Gpdh1, scny, CG13239, VhaAC45, Gnptab, CG32755, sm, bol, Miga, CG1440, Rpi, CG46307, CG17712, CG17648, E(var)3-9, CG11975, Sirt1, DnaJ-H, CAP,
CG33144, wrd, fln, Nca, CG7646, Mef2, wg, bru2, Kdm4B, osa, CG33262, Mnn1, CG3376, Surf4, CG31301, nvy, Snp, CG33704, bi, Keap1, gig, wda, Pex11c, LanB2, Tsr1,
myo, CG12818, Bruce, caup, arr, Ssadh, CG12581, PNPase, Gprk2, croc, pxb, mtgo, wech, Sfp26Ad, Zasp52, CG2201, caps, Art2, opa, CG33229, vg, CG8578, ArgRS, tutl, Fad2,
kek5, MAGE, lilli, Ilp6, hyx, Pgant5, CG5828, mats, Nop56, Hrb87F, B52, Cyfip, Fkbp39, CG9286, Klp10A, ben, T48, Pde11, CG15160, PolE1, noc, CDK2AP1, tai, rtv, Dlic,
CG34417, sktl, Pten, brwl, Pop1, Mlc-c, skd, Doa, tey, Ipk1, Dso2, CG5535, LeuRS-m, CG9175, cg, corn, en, Sik3, RagC-D, UbcE2M, Dhps, Men-b, Trpm, mxc, Larp7,
mi, RabX1, Taf4, nst, Ppa, CG4477, btd, Adsl, pk, Tnpo, Sf3b6, DIP-epsilon, CG13982, Rab2, Mob4, IntS6, Rtel1, plx, alpha-Man-IIb, Tsen15, wun, LanA, px, polo, corto,
CSN5, sle, pnt, Chmp1, sicily, Rbp1-like, Tlk, Hsp110, Smg5, fz2, CG7115, Ssdp, CG2004, CG1785, lola, CG13287, ClpP, CtsL4, psq, Rga, Atu, BTBD9, Atg8a, twi, RpS16,
CG4294, SmD3, CG11362, exex, nub, kug, CG15027, Pepck2, CG2991, hth, CG42855, spri, rdgA, vtd, Lrr47, Fatp1, wntD, stwl, mrt, disco-r, chrb, RpL3, Nrt, CG6693, wapl,
Hrb98DE, CG30349, CCT8, sbb, Dbct, CG5757, CG5098, Alh, Sox14, CG30373, L, Rpn8, chif, Rad60, EloA, dom, CG30394, lab, alpha-Est1, Ance, CG6051, Ubi-p5E, peb, klar, CG2246,
Pak, SNCF, CG14111, eyg, uif, CG3407, sala, CG3919, twin, cav, CG13102, S6KL, CG43131, Fatp3, CG31915, CysRS, CG30094, CG14207, gsb-n, CG7886, dunk, E(spl)m6-BFM, robo2, Uch-L5, Jarid2,
tko, kermit, Mvl, CG17544, gdl-ORF39, gdl, Z600, CG11155, hyd, lov, kuz, Snx27, jing, CG8814, Ifrd1, mib2, CG31800, CG6244, Epac, fwd, CG33502, CG32857, CG32500, CG12391, Slik,
CG9775, Mondo, Ir10a, mud, Cp110, CG12576, CG15696, Rrp42, Prosbeta1, Jhbp13, CG12163, CG3894, CG12848, Itgbn, Egfr, CG44290, yin, CG2930, CG12081, Dso1, ex, CG10098, Dyrk3, Cadps, CG11629,
Ssl1, Chro, Bsg, wts, dj-1beta, Pdxk, sr, CG11030, Pglym78, CG11882, insc, CG15628, CG2790, CG12851, Hibch, Atg4b, Kpc1, Nmda1, AspRS, CG18540, Mt2, CG6712, rno, mri, Scr,
CG42542, CG8611, lute, Su(H), CG7987, ry, CG7884, CG30089, eIF3a, CG1074, scrib, Dll, Pde8, Tti1, Capr, Sxl, Btk, Phs, CIAPIN1, Kap-alpha1, CG14104, unc-5, CG32486, l(2)k01209, CG2162,
CG15876, mib1, lace, CG42391, CG11807, CtBP, CG13501, Adk3, betaTub56D, mid, Frl, CG13484, sws, Fitm, AlaRS-m, SCCRO4, Pcf11, Cyp6a22, CG32847, Shrm, Zip99C, CG34133, Tctp, btsz
